Organism: Homo sapiens
Source: TFLink, small- and large-scale evidence (part 1 of 5)

Targets (14741):
A1BG, A2M, A2ML1, A3GALT2, A4GALT, AAAS, AACS, AADACL3, AAGAB, AAK1, AAMDC, AAMP, AANAT, AAR2, AARD, AARS1, AARS2, AARSD1, AASDH, AASS, AATF, ABAT, ABCA1, ABCA10, ABCA2,
ABCA3, ABCA5, ABCA7, ABCA8, ABCB1, ABCB10, ABCB4, ABCB6, ABCB7, ABCB8, ABCB9, ABCC10, ABCC11, ABCC12, ABCC4, ABCC5, ABCC8, ABCC9, ABCD1, ABCD2, ABCD3, ABCD4, ABCF1, ABCF2, ABCF3,
ABCG1, ABCG4, ABCG5, ABCG8, ABHD1, ABHD10, ABHD11, ABHD12, ABHD12B, ABHD13, ABHD14A, ABHD14A-ACY1, ABHD14B, ABHD15, ABHD16A, ABHD16B, ABHD17A, ABHD17B, ABHD18, ABHD3, ABHD4, ABHD6, ABHD8, ABI1, ABI2,
ABI3BP, ABITRAM, ABL1, ABL2, ABLIM1, ABLIM2, ABLIM3, ABR, ABRACL, ABRAXAS2, ABT1, ABTB1, ABTB2, ABTB3, ACAA1, ACAA2, ACACA, ACACB, ACAD10, ACAD11, ACAD8, ACAD9, ACADM, ACADS, ACADSB,
ACADVL, ACAN, ACAP1, ACAP2, ACAP3, ACAT1, ACBD3, ACBD4, ACBD5, ACBD6, ACBD7, ACCS, ACD, ACE, ACER1, ACER2, ACER3, ACHE, ACIN1, ACKR2, ACKR3, ACKR4, ACLY, ACO1, ACO2,
ACOT11, ACOT12, ACOT13, ACOT4, ACOT7, ACOT8, ACOT9, ACOX1, ACOX3, ACOXL, ACP1, ACP2, ACP3, ACP4, ACP5, ACP6, ACP7, ACR, ACRBP, ACSBG2, ACSF2, ACSF3, ACSL1, ACSL3, ACSL4,
ACSL6, ACSS1, ACSS2, ACTA1, ACTA2, ACTB, ACTG1, ACTL10, ACTL6A, ACTL6B, ACTL7B, ACTL8, ACTMAP, ACTN1, ACTN2, ACTN3, ACTN4, ACTR10, ACTR1A, ACTR1B, ACTR2, ACTR3, ACTR3B, ACTR3C, ACTR5,
ACTR6, ACTR8, ACTRT2, ACTRT3, ACVR1, ACVR1B, ACVR1C, ACVR2A, ACVR2B, ACVRL1, ACY1, ACY3, ACYP1, ACYP2, ADA, ADAD1, ADAD2, ADAM10, ADAM11, ADAM12, ADAM15, ADAM17, ADAM19, ADAM22, ADAM23,
ADAM28, ADAM29, ADAM30, ADAM33, ADAM8, ADAM9, ADAMTS1, ADAMTS10, ADAMTS12, ADAMTS14, ADAMTS15, ADAMTS16, ADAMTS17, ADAMTS18, ADAMTS19, ADAMTS2, ADAMTS20, ADAMTS3, ADAMTS4, ADAMTS5, ADAMTS6, ADAMTS7, ADAMTS9, ADAMTSL2, ADAMTSL3,
ADAMTSL4, ADAMTSL5, ADAP1, ADAP2, ADAR, ADARB1, ADARB2, ADAT1, ADAT2, ADAT3, ADCK1, ADCK2, ADCK5, ADCY1, ADCY2, ADCY3, ADCY4, ADCY5, ADCY6, ADCY7, ADCY8, ADCY9, ADCYAP1R1, ADD1, ADD2,
ADD3, ADGB, ADGRA1, ADGRA2, ADGRA3, ADGRB1, ADGRB2, ADGRB3, ADGRD2, ADGRE3, ADGRG1, ADGRG3, ADGRG4, ADGRG6, ADGRG7, ADGRL1, ADGRL2, ADGRL3, ADGRL4, ADGRV1, ADH5, ADHFE1, ADI1, ADIG, ADIPOQ,
ADIPOR2, ADIRF, ADISSP, ADK, ADM, ADM2, ADM5, ADNP, ADNP2, ADO, ADORA1, ADORA2A, ADORA2B, ADPGK, ADPRH, ADPRHL1, ADPRM, ADPRS, ADRA1D, ADRA2A, ADRA2B, ADRA2C, ADRB1, ADRM1, ADSL,
ADSS1, ADSS2, AEBP1, AEBP2, AEN, AFAP1, AFAP1L1, AFAP1L2, AFDN, AFF1, AFF2, AFF4, AFG1L, AFG2A, AFG2B, AFG3L2, AFMID, AFTPH, AGA, AGAP1, AGAP3, AGBL1, AGBL2, AGBL3, AGBL4,
AGBL5, AGFG1, AGFG2, AGGF1, AGK, AGL, AGMAT, AGO1, AGO2, AGO3, AGO4, AGPAT1, AGPAT2, AGPAT3, AGPAT4, AGPAT5, AGPS, AGR3, AGRN, AGT, AGTPBP1, AGTR1, AGTRAP, AHCTF1, AHCY,
AHCYL1, AHCYL2, AHDC1, AHI1, AHNAK, AHNAK2, AHRR, AHSA1, AHSA2P, AIDA, AIF1L, AIFM1, AIFM2, AIFM3, AIG1, AIMP1, AIMP2, AIP, AIPL1, AIRE, AIRIM, AJAP1, AJM1, AJUBA, AK1,
AK2, AK3, AK4, AK5, AK6, AK7, AK8, AK9, AKAP1, AKAP10, AKAP11, AKAP12, AKAP13, AKAP17A, AKAP19, AKAP3, AKAP5, AKAP7, AKAP8, AKAP8L, AKAP9, AKIP1, AKIRIN1, AKIRIN2, AKNA,
AKNAD1, AKR1A1, AKR1B1, AKR1B15, AKR1C3, AKR1D1, AKR7A2, AKR7L, AKT1, AKT1S1, AKT2, AKT3, AKTIP, ALAD, ALAS1, ALCAM, ALDH16A1, ALDH18A1, ALDH1A2, ALDH1A3, ALDH1B1, ALDH1L1, ALDH1L2, ALDH2, ALDH3A1,
ALDH3A2, ALDH3B1, ALDH4A1, ALDH5A1, ALDH6A1, ALDH7A1, ALDH9A1, ALDOA, ALDOC, ALG1, ALG10, ALG10B, ALG11, ALG12, ALG14, ALG2, ALG3, ALG5, ALG6, ALG8, ALG9, ALK, ALKAL1, ALKAL2, ALKBH1,
ALKBH2, ALKBH3, ALKBH4, ALKBH5, ALKBH6, ALKBH7, ALKBH8, ALLC, ALMS1, ALOX12, ALOX12B, ALOX15B, ALOX5AP, ALOXE3, ALPG, ALPK2, ALPL, ALPP, ALS2, ALS2CL, ALX1, ALX3, ALX4, ALYREF, AMACR,
AMBP, AMBRA1, AMD1, AMDHD1, AMDHD2, AMER1, AMFR, AMH, AMIGO1, AMIGO2, AMIGO3, AMN, AMN1, AMOT, AMOTL2, AMPD3, AMPH, AMT, AMZ2, ANAPC10, ANAPC11, ANAPC13, ANAPC15, ANAPC16, ANAPC2,
ANAPC4, ANAPC5, ANAPC7, ANG, ANGEL1, ANGEL2, ANGPT1, ANGPTL2, ANGPTL4, ANGPTL6, ANGPTL8, ANHX, ANK1, ANK2, ANK3, ANKAR, ANKDD1A, ANKDD1B, ANKFN1, ANKFY1, ANKH, ANKHD1, ANKHD1-EIF4EBP3, ANKIB1, ANKK1,
ANKLE1, ANKLE2, ANKMY1, ANKMY2, ANKRA2, ANKRD1, ANKRD10, ANKRD11, ANKRD12, ANKRD13A, ANKRD13B, ANKRD13C, ANKRD13C-DT, ANKRD13D, ANKRD16, ANKRD17, ANKRD18A, ANKRD18B, ANKRD2, ANKRD22, ANKRD23, ANKRD24, ANKRD26, ANKRD27, ANKRD28,
ANKRD29, ANKRD31, ANKRD33, ANKRD33B, ANKRD34A, ANKRD34B, ANKRD35, ANKRD36, ANKRD36B, ANKRD36C, ANKRD37, ANKRD39, ANKRD40, ANKRD40CL, ANKRD42, ANKRD44, ANKRD45, ANKRD46, ANKRD49, ANKRD50, ANKRD52, ANKRD53, ANKRD54, ANKRD6, ANKRD60,
ANKRD62, ANKRD63, ANKRD65, ANKRD7, ANKRD9, ANKS1A, ANKS1B, ANKS3, ANKS6, ANKUB1, ANKZF1, ANLN, ANO1, ANO10, ANO3, ANO4, ANO5, ANO6, ANO7, ANO8, ANO9, ANP32A, ANP32B, ANP32E, ANPEP,
ANTKMT, ANTXR1, ANTXR2, ANTXRL, ANXA1, ANXA11, ANXA2, ANXA2R, ANXA3, ANXA4, ANXA5, ANXA6, ANXA7, AOAH, AOC3, AOPEP, AOX1, AP1AR, AP1G1, AP1G2, AP1M1, AP1M2, AP1S1, AP1S2, AP1S3,
AP2A1, AP2A2, AP2B1, AP2M1, AP2S1, AP3B1, AP3B2, AP3D1, AP3M1, AP3M2, AP3S1, AP3S2, AP4B1, AP4E1, AP4M1, AP5B1, AP5M1, AP5S1, AP5Z1, APAF1, APBA1, APBA2, APBA3, APBB1, APBB1IP,
APBB2, APBB3, APC, APC2, APCDD1, APCDD1L, APEH, APELA, APEX1, APEX2, APH1B, API5, APIP, APLF, APLN, APLNR, APLP1, APLP2, APMAP, APOA2, APOA4, APOB, APOBEC3B, APOBEC3C, APOBEC3D,
APOBEC3F, APOBEC3H, APOBR, APOC2, APOC4, APOE, APOH, APOL1, APOL2, APOL4, APOL6, APOLD1, APOM, APOO, APOOL, APP, APPBP2, APPL1, APPL2, APRT, APTX, AQP1, AQP11, AQP2, AQP3,
AQP4, AQP5, AQP6, AQP7, AQR, AR, ARAF, ARAP1, ARAP2, ARAP3, ARB2A, ARC, ARCN1, AREG, AREL1, ARF1, ARF3, ARF5, ARF6, ARFGAP1, ARFGAP2, ARFGAP3, ARFGEF1, ARFGEF2, ARFGEF3,
ARFIP1, ARFIP2, ARFRP1, ARG2, ARGLU1, ARHGAP1, ARHGAP10, ARHGAP12, ARHGAP17, ARHGAP18, ARHGAP19, ARHGAP21, ARHGAP22, ARHGAP24, ARHGAP25, ARHGAP26, ARHGAP28, ARHGAP30, ARHGAP31, ARHGAP32, ARHGAP35, ARHGAP36, ARHGAP39, ARHGAP4, ARHGAP40,
ARHGAP42, ARHGAP44, ARHGAP45, ARHGAP5, ARHGAP6, ARHGAP8, ARHGDIA, ARHGDIB, ARHGDIG, ARHGEF1, ARHGEF10, ARHGEF10L, ARHGEF11, ARHGEF12, ARHGEF16, ARHGEF17, ARHGEF18, ARHGEF19, ARHGEF2, ARHGEF25, ARHGEF28, ARHGEF3, ARHGEF37, ARHGEF39, ARHGEF4,
ARHGEF40, ARHGEF7, ARID1A, ARID1B, ARID2, ARID3A, ARID3B, ARID3C, ARID4A, ARID4B, ARID5A, ARID5B, ARIH1, ARIH2, ARIH2OS, ARK2C, ARK2N, ARL1, ARL10, ARL13B, ARL14EP, ARL14EPL, ARL15, ARL16, ARL2,
ARL2-SNX15, ARL2BP, ARL3, ARL4A, ARL4C, ARL4D, ARL5A, ARL5B, ARL6, ARL6IP1, ARL6IP4, ARL6IP5, ARL6IP6, ARL8A, ARL8B, ARMC1, ARMC10, ARMC12, ARMC2, ARMC3, ARMC5, ARMC6, ARMC7, ARMC8, ARMC9,
ARMCX1, ARMCX2, ARMCX4, ARMH1, ARMH3, ARMH4, ARMS2, ARNT, ARNT2, ARPC1A, ARPC1B, ARPC2, ARPC3, ARPC4, ARPC4-TTLL3, ARPC5, ARPC5L, ARPIN, ARPIN-AP3S2, ARPP19, ARRB1, ARRB2, ARRDC1, ARRDC2, ARRDC3,
ARRDC4, ARSA, ARSB, ARSD, ARSG, ARSI, ARSJ, ARSK, ART3, ART4, ART5, ARTN, ARV1, ARVCF, ARX, ASAH1, ASAP1, ASAP2, ASAP3, ASB1, ASB10, ASB13, ASB16, ASB2, ASB3,
ASB6, ASB7, ASB8, ASB9, ASCC1, ASCC2, ASCC3, ASCL1, ASCL2, ASCL5, ASDURF, ASF1A, ASF1B, ASGR1, ASGR2, ASH1L, ASH2L, ASIC1, ASIC3, ASIC4, ASL, ASMTL, ASNS, ASNSD1, ASPA,
ASPDH, ASPG, ASPH, ASPHD1, ASPHD2, ASPM, ASPNAT, ASPSCR1, ASRGL1, ASS1, ASTE1, ASTN1, ASTN2, ASXL1, ASXL2, ASXL3, ASZ1, ATAD1, ATAD2, ATAD2B, ATAD3A, ATAD3B, ATAD3C, ATAD5, ATAT1,
ATCAY, ATE1, ATF1, ATF2, ATF3, ATF4, ATF5, ATF6, ATF7, ATF7-NPFF, ATF7IP, ATF7IP2, ATG10, ATG101, ATG12, ATG13, ATG14, ATG16L1, ATG16L2, ATG2A, ATG2B, ATG3, ATG4A, ATG4B, ATG4C,
ATG4D, ATG5, ATG7, ATG9A, ATG9B, ATIC, ATL1, ATL2, ATL3, ATM, ATMIN, ATN1, ATOH1, ATOH8, ATOSA, ATOSB, ATOX1, ATP10D, ATP11A, ATP11B, ATP11C, ATP12A, ATP13A1, ATP13A2, ATP13A3,
ATP13A4, ATP1A1, ATP1A2, ATP1A3, ATP1B1, ATP1B3, ATP2A1, ATP2A2, ATP2A3, ATP2B1, ATP2B2, ATP2B3, ATP2B4, ATP2C1, ATP2C2, ATP4B, ATP5F1A, ATP5F1B, ATP5F1C, ATP5F1D, ATP5F1E, ATP5IF1, ATP5MC1, ATP5MC2, ATP5MC3,
ATP5ME, ATP5MF, ATP5MF-PTCD1, ATP5MJ, ATP5MK, ATP5PB, ATP5PD, ATP5PF, ATP5PO, ATP6AP1, ATP6AP1L, ATP6V0A1, ATP6V0A2, ATP6V0A4, ATP6V0B, ATP6V0C, ATP6V0D1, ATP6V0E1, ATP6V0E2, ATP6V1A, ATP6V1B1, ATP6V1B2, ATP6V1C1, ATP6V1C2, ATP6V1D,
ATP6V1E1, ATP6V1E2, ATP6V1F, ATP6V1G1, ATP6V1G2, ATP6V1G2-DDX39B, ATP6V1H, ATP7A, ATP7B, ATP8A1, ATP8A2, ATP8B1, ATP8B2, ATP8B3, ATP8B4, ATP9A, ATP9B, ATPAF2, ATPSCKMT, ATR, ATRAID, ATRIP, ATRN, ATRNL1, ATRX,
ATXN1, ATXN10, ATXN1L, ATXN2, ATXN2L, ATXN3, ATXN7, ATXN7L1, ATXN7L2, ATXN7L3, ATXN7L3B, AUH, AUNIP, AUP1, AURKA, AURKAIP1, AURKB, AURKC, AUTS2, AVEN, AVIL, AVL9, AVP, AVPI1, AVPR1A,
AVPR1B, AVPR2, AXDND1, AXIN1, AXIN2, AXL, AZGP1, AZI2, AZIN1, AZIN2, B2M, B3GALNT1, B3GALNT2, B3GALT4, B3GALT6, B3GAT1, B3GAT2, B3GAT3, B3GLCT, B3GNT2, B3GNT3, B3GNT4, B3GNT7, B3GNT9, B4GALNT1,
B4GALNT2, B4GALNT3, B4GALNT4, B4GALT1, B4GALT2, B4GALT3, B4GALT4, B4GALT5, B4GALT7, B4GAT1, B9D1, B9D2, BAALC, BABAM1, BABAM2, BACE1, BACE2, BACH1, BACH2, BAD, BAG1, BAG2, BAG3, BAG4, BAG5,
BAG6, BAHCC1, BAHD1, BAIAP2, BAIAP2L1, BAIAP2L2, BAIAP3, BAK1, BAMBI, BANF1, BANF2, BANP, BAP1, BAP18, BARD1, BARHL1, BARHL2, BARX1, BARX2, BATF, BATF2, BATF3, BAX, BAZ1A, BAZ1B,
BAZ2A, BAZ2B, BBIP1, BBLN, BBOF1, BBS1, BBS10, BBS12, BBS2, BBS4, BBS5, BBS7, BBS9, BBX, BCAM, BCAN, BCAP29, BCAP31, BCAR1, BCAR3, BCAS1, BCAS2, BCAS3, BCAS4, BCAT2,
BCCIP, BCDIN3D, BCKDHA, BCKDHB, BCKDK, BCL10, BCL11A, BCL11B, BCL2, BCL2L1, BCL2L11, BCL2L12, BCL2L13, BCL2L2, BCL3, BCL6, BCL6B, BCL7A, BCL7B, BCL7C, BCL9, BCL9L, BCLAF1, BCO2, BCOR,
BCORL1, BCR, BCS1L, BDH2, BDKRB2, BDNF, BDP1, BEAN1, BECN1, BEGAIN, BEND3, BEND4, BEND6, BEND7, BEST1, BEST2, BEST3, BEST4, BET1, BET1L, BEX1, BEX2, BEX3, BEX4, BFAR,
BFSP1, BFSP2, BGLAP, BGN, BHLHA15, BHLHA9, BHLHE22, BHLHE23, BHLHE40, BHLHE41, BHMT, BHMT2, BICC1, BICD1, BICD2, BICDL1, BICDL2, BICRA, BICRAL, BID, BIK, BIN1, BIN2, BIN3, BIRC2,
BIRC3, BIRC5, BIRC6, BIRC7, BIVM, BIVM-ERCC5, BKGD, BLACE, BLCAP, BLM, BLMH, BLNK, BLOC1S1, BLOC1S2, BLOC1S3, BLOC1S4, BLOC1S5, BLOC1S5-TXNDC5, BLOC1S6, BLTP1, BLTP2, BLTP3A, BLTP3B, BLVRA, BLVRB,
BLZF1, BMAL1, BMAL2, BMF, BMI1, BMP1, BMP2, BMP2K, BMP3, BMP4, BMP6, BMP7, BMP8A, BMP8B, BMPER, BMPR1A, BMPR1B, BMPR2, BMS1, BNC1, BNC2, BNIP1, BNIP2, BNIP3, BNIP3L,
BOC, BOD1, BOD1L1, BOK, BOLA1, BOLA3, BOLL, BOP1, BORA, BORCS5, BORCS7, BORCS7-ASMT, BORCS8, BPGM, BPHL, BPI, BPIFA2, BPIFA3, BPIFB1, BPIFB2, BPIFB3, BPIFB4, BPIFB6, BPNT2, BPTF,
BRAF, BRAP, BRAT1, BRCA1, BRCA2, BRCC3, BRD1, BRD10, BRD2, BRD3, BRD3OS, BRD4, BRD7, BRD8, BRD9, BRDT, BRF1, BRF2, BRI3, BRI3BP, BRICD5, BRINP2, BRINP3, BRIP1, BRIX1,
BRK1, BRME1, BRMS1, BRMS1L, BROX, BRPF1, BRPF3, BRSK1, BRSK2, BRWD1, BRWD3, BSCL2, BSDC1, BSG, BSN, BSND, BST1, BST2, BSX, BTAF1, BTBD1, BTBD10, BTBD16, BTBD17, BTBD18,
BTBD19, BTBD2, BTBD3, BTBD6, BTBD8, BTBD9, BTC, BTD, BTF3, BTF3L4, BTG1, BTG2, BTG3, BTG4, BTK, BTN2A1, BTN2A2, BTN3A1, BTNL8, BTNL9, BTRC, BUB1, BUB1B, BUB3, BUD13,
BUD23, BUD31, BYSL, BZW1, BZW2, C10orf105, C10orf143, C10orf53, C10orf67, C11orf21, C11orf24, C11orf52, C11orf65, C11orf68, C11orf71, C11orf91, C11orf96, C11orf97, C11orf98, C12orf42, C12orf43, C12orf57, C12orf60, C12orf76, C13orf46,
C14orf119, C14orf132, C14orf39, C14orf93, C15orf40, C15orf61, C15orf62, C16orf46, C16orf54, C16orf86, C16orf89, C16orf90, C16orf95, C16orf96, C17orf100, C17orf107, C17orf113, C17orf58, C17orf67, C17orf75, C18orf21, C18orf32, C18orf54, C18orf63, C19orf12,
C19orf25, C19orf33, C19orf38, C19orf44, C19orf47, C19orf48P, C19orf53, C19orf67, C19orf73, C19orf81, C19orf84, C19orf85, C1D, C1GALT1C1, C1GALT1C1L, C1orf105, C1orf116, C1orf146, C1orf159, C1orf167, C1orf174, C1orf21, C1orf210, C1orf226, C1orf232,
C1orf35, C1orf50, C1orf52, C1orf53, C1orf54, C1orf56, C1orf74, C1orf87, C1orf94, C1QA, C1QBP, C1QC, C1QL1, C1QL2, C1QL4, C1QTNF1, C1QTNF12, C1QTNF2, C1QTNF5, C1QTNF6, C1QTNF8, C1QTNF9B, C1R, C1RL, C1S,
C2, C20orf141, C20orf144, C20orf203, C20orf204, C20orf96, C21orf58, C21orf91, C22orf15, C22orf23, C22orf31, C22orf39, C22orf42, C22orf46P, C2CD2, C2CD2L, C2CD3, C2CD4A, C2CD4B, C2CD4C, C2CD5, C2orf15, C2orf42, C2orf68, C2orf69,
C2orf72, C2orf76, C2orf81, C2orf92, C3, C3AR1, C3orf18, C3orf22, C3orf36, C3orf38, C3orf49, C3orf52, C3orf62, C3orf70, C3orf80, C3orf85, C3orf86P, C4orf33, C4orf36, C4orf46, C4orf54, C5AR1, C5AR2, C5orf15, C5orf22,
C5orf24, C5orf34, C5orf47, C5orf52, C5orf58, C5orf63, C6orf118, C6orf120, C6orf132, C6orf141, C6orf47, C6orf52, C6orf58, C6orf62, C6orf89, C7orf25, C7orf57, C8G, C8orf33, C8orf34, C8orf44, C8orf48, C8orf58, C8orf74, C8orf76,
C8orf82, C8orf88, C9, C9orf40, C9orf43, C9orf50, C9orf72, C9orf78, C9orf85, CA1, CA11, CA12, CA13, CA14, CA2, CA3, CA4, CA8, CA9, CAAP1, CAB39, CAB39L, CABCOCO1, CABIN1, CABLES1,
CABLES2, CABP1, CABP2, CABP4, CABP5, CABP7, CABYR, CACFD1, CACHD1, CACNA1A, CACNA1B, CACNA1C, CACNA1D, CACNA1F, CACNA1G, CACNA1H, CACNA1I, CACNA1S, CACNA2D1, CACNA2D3, CACNA2D4, CACNB1, CACNB2, CACNB3, CACNB4,
CACNG1, CACNG2, CACNG4, CACNG5, CACNG6, CACNG7, CACTIN, CACUL1, CACYBP, CAD, CADM1, CADM2, CADM3, CADM4, CADPS, CADPS2, CAGE1, CALB2, CALCA, CALCB, CALCOCO1, CALCOCO2, CALCR, CALCRL, CALD1,
CALHM1, CALHM2, CALHM3, CALHM5, CALHM6, CALM1, CALM2, CALM3, CALML3, CALML4, CALML5, CALML6, CALN1, CALR, CALR3, CALU, CALY, CAMK1, CAMK1D, CAMK2A, CAMK2B, CAMK2D, CAMK2G, CAMK2N1, CAMK2N2,
CAMK4, CAMKK1, CAMKK2, CAMKMT, CAMKV, CAMLG, CAMP, CAMSAP1, CAMSAP2, CAMSAP3, CAMTA1, CAMTA2, CAND1, CAND2, CANT1, CANX, CAP1, CAP2, CAPG, CAPN10, CAPN12, CAPN13, CAPN14, CAPN2, CAPN3,
CAPN5, CAPN7, CAPN8, CAPNS1, CAPRIN1, CAPRIN2, CAPS, CAPS2, CAPZA1, CAPZA2, CAPZB, CARD10, CARD11, CARD14, CARD19, CARD8, CARD9, CARF, CARHSP1, CARINH, CARM1, CARMIL1, CARMIL2, CARMIL3, CARNMT1,
CARS1, CARS2, CARTPT, CASC3, CASD1, CASK, CASKIN1, CASKIN2, CASP1, CASP10, CASP2, CASP3, CASP6, CASP7, CASP8, CASP9, CASS4, CAST, CASTOR1, CASTOR3P, CASZ1, CAT, CATSPER4, CATSPERB, CATSPERD,
CATSPERE, CATSPERG, CATSPERQ, CATSPERT, CATSPERZ, CAV1, CAV2, CAVIN1, CAVIN3, CBARP, CBFA2T2, CBFA2T3, CBFB, CBL, CBLB, CBLC, CBLL1, CBLN1, CBLN3, CBLN4, CBR1, CBR3, CBR4, CBX1, CBX2,
CBX3, CBX4, CBX5, CBX6, CBX7, CBX8, CBY1, CC2D1A, CC2D1B, CC2D2B, CCAR1, CCAR2, CCBE1, CCDC102A, CCDC102B, CCDC106, CCDC107, CCDC110, CCDC112, CCDC116, CCDC117, CCDC12, CCDC121, CCDC122, CCDC124,
CCDC125, CCDC126, CCDC127, CCDC13, CCDC134, CCDC136, CCDC137, CCDC138, CCDC14, CCDC140, CCDC142, CCDC146, CCDC148, CCDC15, CCDC150, CCDC152, CCDC154, CCDC157, CCDC159, CCDC160, CCDC163, CCDC167, CCDC169, CCDC170, CCDC171,
CCDC172, CCDC174, CCDC175, CCDC177, CCDC18, CCDC180, CCDC181, CCDC183, CCDC184, CCDC185, CCDC186, CCDC187, CCDC188, CCDC190, CCDC191, CCDC194, CCDC22, CCDC24, CCDC25, CCDC27, CCDC28A, CCDC28A-AS1, CCDC28B, CCDC3, CCDC30,
CCDC32, CCDC33, CCDC34, CCDC38, CCDC39, CCDC40, CCDC42, CCDC43, CCDC47, CCDC51, CCDC57, CCDC59, CCDC6, CCDC60, CCDC61, CCDC62, CCDC63, CCDC66, CCDC68, CCDC69, CCDC7, CCDC71, CCDC71L, CCDC77, CCDC78,
CCDC8, CCDC81, CCDC82, CCDC83, CCDC85A, CCDC85B, CCDC85C, CCDC86, CCDC87, CCDC88A, CCDC88B, CCDC88C, CCDC9, CCDC90B, CCDC91, CCDC92, CCDC93, CCDC97, CCDC9B, CCER1, CCER2, CCHCR1, CCIN, CCKBR, CCL17,
CCL20, CCL25, CCL26, CCL27, CCM2, CCM2L, CCN1, CCN2, CCN3, CCN4, CCN5, CCNA1, CCNA2, CCNB1, CCNB1IP1, CCNB2, CCNB3, CCNC, CCND1, CCND2, CCND3, CCNE1, CCNE2, CCNF, CCNG1,
CCNG2, CCNH, CCNI, CCNI2, CCNJ, CCNJL, CCNK, CCNL1, CCNL2, CCNO, CCNP, CCNQ, CCNT1, CCNT2, CCNY, CCNYL1, CCP110, CCPG1, CCR1, CCR10, CCR2, CCR3, CCR5, CCR7, CCRL2,
CCS, CCSAP, CCSER1, CCSER2, CCT2, CCT3, CCT4, CCT5, CCT6A, CCT6B, CCT7, CCT8, CCZ1B, CD109, CD151, CD164, CD164L2, CD19, CD1D, CD200, CD200R1, CD22, CD244, CD248, CD274,
CD276, CD28, CD2AP, CD2BP2, CD300A, CD300H, CD300LG, CD302, CD320, CD37, CD38, CD40, CD44, CD46, CD47, CD48, CD53, CD55, CD58, CD59, CD5L, CD63, CD68, CD69, CD7,
CD70, CD72, CD74, CD79B, CD81, CD83, CD86, CD8A, CD93, CD99L2, CDA, CDADC1, CDAN1, CDC123, CDC14A, CDC14B, CDC16, CDC20, CDC20B, CDC23, CDC25A, CDC25B, CDC25C, CDC26, CDC27,
CDC34, CDC37, CDC37L1, CDC40, CDC42, CDC42BPA, CDC42BPB, CDC42BPG, CDC42EP1, CDC42EP2, CDC42EP3, CDC42EP4, CDC42SE1, CDC42SE2, CDC45, CDC50A, CDC5L, CDC6, CDC7, CDC73, CDCA2, CDCA3, CDCA4, CDCA5, CDCA7,
CDCA7L, CDCA8, CDCP1, CDCP2, CDH1, CDH10, CDH11, CDH13, CDH15, CDH16, CDH2, CDH20, CDH22, CDH23, CDH24, CDH4, CDH5, CDH6, CDHR1, CDHR2, CDHR3, CDIN1, CDIP1, CDIPT, CDK1,
CDK11A, CDK11B, CDK12, CDK13, CDK16, CDK17, CDK18, CDK19, CDK2, CDK20, CDK2AP1, CDK2AP2, CDK3, CDK4, CDK5, CDK5R1, CDK5R2, CDK5RAP1, CDK5RAP2, CDK5RAP3, CDK6, CDK8, CDK9, CDKAL1, CDKL1,
CDKL2, CDKL3, CDKL4, CDKL5, CDKN1A, CDKN1B, CDKN2A, CDKN2AIP, CDKN2B, CDKN2C, CDKN2D, CDKN3, CDNF, CDO1, CDON, CDPF1, CDR2, CDR2L, CDRT4, CDS1, CDS2, CDT1, CDV3, CDX1, CDYL,
CDYL2, CEACAM16, CEACAM18, CEACAM5, CEACAM7, CEACAM8, CEBPA, CEBPB, CEBPD, CEBPE, CEBPG, CEBPZ, CEBPZOS, CECR2, CELA2B, CELF1, CELF2, CELF4, CELF5, CELF6, CELSR1, CELSR2, CELSR3, CEMIP, CEMP1,
CENATAC, CEND1, CENPA, CENPB, CENPBD1P, CENPC, CENPE, CENPF, CENPH, CENPI, CENPK, CENPL, CENPM, CENPN, CENPO, CENPP, CENPQ, CENPS, CENPS-CORT, CENPT, CENPU, CENPV, CENPW, CENPX, CEP104,
CEP112, CEP120, CEP126, CEP128, CEP131, CEP135, CEP15, CEP152, CEP162, CEP170, CEP170B, CEP19, CEP192, CEP250, CEP290, CEP295, CEP295NL, CEP350, CEP41, CEP43, CEP44, CEP55, CEP57, CEP57L1, CEP63,
CEP68, CEP70, CEP76, CEP78, CEP83, CEP85, CEP85L, CEP89, CEP95, CEPT1, CERCAM, CERK, CERKL, CERS1, CERS2, CERS5, CERS6, CERT1, CES1, CES2, CES4A, CETN1, CETN2, CETN3, CETP,
CFAP100, CFAP119, CFAP144, CFAP157, CFAP184, CFAP20, CFAP206, CFAP20DC, CFAP210, CFAP263, CFAP276, CFAP298, CFAP298-TCP10L, CFAP300, CFAP36, CFAP410, CFAP418, CFAP43, CFAP44, CFAP45, CFAP46, CFAP52, CFAP53, CFAP54, CFAP57,
CFAP58, CFAP61, CFAP65, CFAP68, CFAP69, CFAP70, CFAP73, CFAP74, CFAP77, CFAP91, CFAP92, CFAP96, CFAP97, CFAP97D1, CFAP97D2, CFAP99, CFB, CFDP1, CFH, CFL1, CFL2, CFLAR, CGAS, CGB2, CGB7,
CGGBP1, CGN, CGNL1, CGREF1, CGRRF1, CH25H, CHAC1, CHAC2, CHAD, CHADL, CHAF1A, CHAF1B, CHAMP1, CHAT, CHCHD1, CHCHD10, CHCHD2, CHCHD3, CHCHD4, CHCHD5, CHCHD6, CHCHD7, CHCT1, CHD1, CHD1L,
CHD2, CHD3, CHD4, CHD5, CHD6, CHD7, CHD8, CHD9, CHDH, CHEK2, CHERP, CHFR, CHGB, CHI3L1, CHIC1, CHIC2, CHID1, CHIT1, CHKA, CHKB, CHKB-CPT1B, CHLSN, CHM, CHML, CHMP1A,
CHMP1B, CHMP2A, CHMP2B, CHMP3, CHMP4A, CHMP4B, CHMP4C, CHMP5, CHMP6, CHMP7, CHN1, CHN2, CHODL, CHORDC1, CHP1, CHP2, CHPF, CHPF2, CHRAC1, CHRD, CHRDL1, CHRDL2, CHRM1, CHRM2, CHRM3,
CHRM4, CHRM5, CHRNA10, CHRNA4, CHRNA5, CHRNA9, CHRNB1, CHRNB2, CHRND, CHRNE, CHRNG, CHST1, CHST10, CHST11, CHST12, CHST13, CHST14, CHST15, CHST2, CHST3, CHST6, CHST7, CHST8, CHSY1, CHSY3,
CHTF18, CHTF8, CHTOP, CHUK, CHURC1, CHURC1-FNTB, CIAO1, CIAO2A, CIAO2B, CIAO3, CIAPIN1, CIART, CIB1, CIB2, CIB3, CIB4, CIBAR2, CIC, CIDEA, CIDEB, CILK1, CILP2, CIMAP1B, CIMAP1C, CIMAP1D,
CIMAP2, CIMAP3, CIMIP1, CIMIP2A, CIMIP2B, CIMIP2C, CIMIP4, CIMIP5, CIMIP6, CINP, CIP2A, CIPC, CIRBP, CIRSR, CISD1, CISD2, CISH, CIT, CITED1, CITED2, CITED4, CIZ1, CKAP2, CKAP2L, CKAP4,
CKAP5, CKB, CKLF, CKLF-CMTM1, CKM, CKMT2, CKS1B, CKS2, CLASP1, CLASP2, CLASRP, CLBA1, CLCC1, CLCF1, CLCN1, CLCN2, CLCN3, CLCN4, CLCN5, CLCN6, CLCN7, CLCNKA, CLDN1, CLDN11, CLDN12,
CLDN14, CLDN15, CLDN16, CLDN19, CLDN20, CLDN23, CLDN3, CLDN5, CLDN6, CLDN9, CLDND1, CLDND2, CLEC10A, CLEC11A, CLEC12A, CLEC12B, CLEC14A, CLEC16A, CLEC19A, CLEC1A, CLEC20A, CLEC2B, CLEC2D, CLEC2L, CLEC4D,
CLEC4F, CLEC9A, CLGN, CLHC1, CLIC1, CLIC2, CLIC3, CLIC4, CLIC6, CLINT1, CLIP1, CLIP2, CLIP3, CLK1, CLK2, CLK3, CLK4, CLLU1-AS1, CLMB, CLMN, CLMP, CLN3, CLN5, CLN6, CLN8,
CLNS1A, CLOCK, CLP1, CLPB, CLPP, CLPS, CLPSL2, CLPTM1, CLPTM1L, CLPX, CLSPN, CLSTN1, CLSTN2, CLSTN3, CLTA, CLTB, CLTC, CLTCL1, CLTRN, CLU, CLUH, CLVS2, CLXN, CLYBL, CMAS,
CMBL, CMC1, CMC4, CMIP, CMKLR1, CMPK1, CMPK2, CMSS1, CMTM1, CMTM2, CMTM3, CMTM4, CMTM5, CMTM7, CMTM8, CMTR1, CMTR2, CMYA5, CNBD2, CNBP, CNDP1, CNDP2, CNEP1R1, CNGA1, CNGA4,
CNGB1, CNIH1, CNIH2, CNIH3, CNIH4, CNKSR1, CNKSR3, CNMD, CNN1, CNN2, CNN3, CNNM1, CNNM2, CNNM3, CNNM4, CNOT1, CNOT10, CNOT11, CNOT12, CNOT2, CNOT3, CNOT4, CNOT6, CNOT6L, CNOT7,
CNOT8, CNOT9, CNP, CNPPD1, CNPY1, CNPY2, CNPY3, CNPY4, CNR1, CNRIP1, CNST, CNTD1, CNTFR, CNTLN, CNTN1, CNTN2, CNTN4, CNTNAP1, CNTNAP2, CNTNAP4, CNTNAP5, CNTRL, CNTROB, COA1, COA3,
COA4, COA5, COA6, COA7, COA8, COASY, COBL, COBLL1, COCH, COG1, COG2, COG3, COG4, COG5, COG6, COG7, COG8, COIL, COL11A1, COL12A1, COL13A1, COL14A1, COL16A1, COL18A1, COL19A1,
COL1A1, COL1A2, COL20A1, COL21A1, COL22A1, COL23A1, COL24A1, COL25A1, COL26A1, COL27A1, COL2A1, COL4A1, COL4A3, COL4A4, COL4A5, COL4A6, COL5A1, COL5A3, COL6A1, COL6A2, COL6A3, COL6A5, COL7A1, COL8A1, COL8A2,
COL9A3, COLEC10, COLEC11, COLEC12, COLGALT1, COLGALT2, COMMD1, COMMD10, COMMD2, COMMD3, COMMD3-BMI1, COMMD4, COMMD6, COMMD7, COMMD8, COMMD9, COMP, COMT, COMTD1, COP1, COPA, COPB1, COPB2, COPE, COPG1,
COPG2, COPRS, COPS2, COPS3, COPS4, COPS5, COPS6, COPS7A, COPS7B, COPS8, COPS9, COPZ1, COPZ2, COQ10A, COQ10B, COQ2, COQ3, COQ4, COQ5, COQ6, COQ7, COQ8A, COQ8B, COQ9, CORO1A,
CORO1B, CORO1C, CORO2A, CORO2B, CORO6, CORO7, CORO7-PAM16, CORT, COTL1, COX10, COX11, COX14, COX15, COX16, COX17, COX18, COX19, COX20, COX4I1, COX4I2, COX5A, COX5B, COX6A1, COX6A2, COX6B1,
COX7A2, COX7A2L, COX7B, COX7C, COX8A, COXFA4, COXFA4L2, COXFA4L3, CPA1, CPA3, CPA5, CPA6, CPAMD8, CPAP, CPB2, CPD, CPE, CPEB1, CPEB2, CPEB3, CPEB4, CPED1, CPHXL, CPLANE1, CPLANE2,
CPLX1, CPLX3, CPN1, CPN2, CPNE1, CPNE2, CPNE3, CPNE5, CPNE6, CPNE7, CPNE8, CPOX, CPPED1, CPQ, CPS1, CPSF1, CPSF2, CPSF3, CPSF4, CPSF4L, CPSF6, CPSF7, CPT1B, CPT1C, CPTP,
CPVL, CPXM1, CR1L, CR2, CRABP1, CRABP2, CRACD, CRACDL, CRACR2A, CRACR2B, CRADD, CRAMP1, CRAT, CRB2, CRBN, CREB1, CREB3, CREB3L2, CREB3L3, CREB3L4, CREB5, CREBBP, CREBL2, CREBRF, CREBZF,
CREG1, CREG2, CRELD1, CRELD2, CREM, CRHR2, CRIP1, CRIP2, CRIPAK, CRIPT, CRIPTO, CRISP2, CRISPLD1, CRISPLD2, CRK, CRKL, CRLF1, CRLF3, CRLS1, CRNKL1, CROCC, CROCC2, CROT, CRPPA, CRTAC1,
CRTAM, CRTAP, CRTC1, CRTC2, CRTC3, CRY1, CRY2, CRYAB, CRYBA2, CRYBA4, CRYBB1, CRYBB2, CRYBB3, CRYBG1, CRYBG2, CRYBG3, CRYGA, CRYGB, CRYGD, CRYGN, CRYL1, CRYM, CRYZ, CRYZL1, CS,
CSAD, CSDE1, CSE1L, CSF1, CSF1R, CSF2, CSF2RB, CSF3, CSF3R, CSGALNACT1, CSGALNACT2, CSHL1, CSK, CSKMT, CSMD2, CSMD3, CSNK1A1, CSNK1A1L, CSNK1D, CSNK1E, CSNK1G1, CSNK1G2, CSNK1G3, CSNK2A1, CSNK2A2,
CSNK2B, CSPG4, CSPP1, CSRNP1, CSRNP2, CSRP1, CSRP2, CST11, CST2, CST3, CST5, CST6, CST7, CST9, CSTB, CSTF1, CSTF2, CSTF2T, CSTF3, CSTPP1, CT62, CT83, CTAGE1, CTBP1, CTBP2

Transcription factor: HSF1 (heat shock transcription factor 1)
